Organism: Pseudomonas aeruginosa PAO1
Source: Gene Ontology annotations
Aspect: biological process
Evidence codes: IBA biological aspect of ancestor; IEA electronic annotation

Genes annotated directly (2):
- PA2607 (hypothetical protein): involved in, IEA; IBA
- PA1564 (sulfurtransferase TusA): involved in, IEA

Genes annotated directly: involved in, IBA (4):
PA2606, PA2608, trmU, PA2605

GO term: tRNA wobble position uridine thiolation
The process in which a uridine residue at position 34 in the anticodon of a tRNA is post-transcriptionally thiolated at the C2 position. This process involves transfer of a sulfur from L-cysteine to position C2 by several steps.
Identifier: GO:0002143
Synonyms: tRNA wobble uridine thiolation; wobble position s2U biosynthesis
Parent terms: is a tRNA wobble uridine modification; is a tRNA thio-modification
